microRNA set: Cdc14a
Species: Mus musculus
Database: miEAA, miRTarBase mature

microRNAs (9):
- mmu-miR-329-3p
- mmu-miR-3572-3p
- mmu-miR-362-3p
- mmu-miR-425-5p
- mmu-miR-466f-3p
- mmu-miR-466i-3p
- mmu-miR-467f
- mmu-miR-489-3p
- mmu-miR-669f-3p
